Organism: Caenorhabditis elegans
Source: WormBase anatomy annotations

Genes expressed here (24):
- ace-2 (Carboxylic ester hydrolase): WBPaper00049020
- acr-2 (Acetylcholine receptor subunit beta-type acr-2): WBPaper00060815 | enriched, WBPaper00061340; WBPaper00061651; WBPaper00066550
- acr-5 (Acetylcholine receptor subunit alpha-type acr-5): WBPaper00060815
- ceh-20 (Homeobox protein ceh-20): WBPaper00060123 | enriched, WBPaper00061340
- ceh-44 (Homeobox protein cut-like ceh-44): WBPaper00060123 | enriched, WBPaper00061340
- ceh-48 (One cut domain family member): WBPaper00060123 | enriched, WBPaper00061340
- ceh-6 (Homeobox protein ceh-6): WBPaper00040986 | enriched, WBPaper00061340
- cfi-1 (AT-rich interactive domain-containing protein cfi-1): WBPaper00051453 | enriched, WBPaper00066550
- cho-1 (High-affinity choline transporter 1): WBPaper00049020 | enriched, WBPaper00061651
- crim-1 (Cysteine-rich motor neuron 1 protein;Cysteine-rich motor neuron 1 protein-like): WBPaper00031016
- dbl-1 (Protein dbl-1): WBPaper00003401
- efn-2 (Ephrin RBD domain-containing protein): WBPaper00044067
- exc-7 (RRM domain-containing protein): WBPaper00058767 | enriched, WBPaper00061340; WBPaper00061651
- flp-3 (TPLGTMRF-amide): WBPaper00060815
- lin-39 (Homeobox protein lin-39): WBPaper00059042; WBPaper00060123; WBPaper00062521 | enriched, WBPaper00061340; WBPaper00066550
- lin-41 (Protein lin-41): WBPaper00061922
- mab-5 (Homeobox protein mab-5): WBPaper00060123; WBPaper00062521 | enriched, WBPaper00061340
- nmgp-1 (Neuronal Membrane GlycoProtein): WBPaper00062210
- unc-129 (BMP-like protein unc-129): WBPaper00003139; WBPaper00041192; WBPaper00051453 | enriched, WBPaper00061651; WBPaper00066550
- unc-17 (Vesicular acetylcholine transporter unc-17): WBPaper00049020 | enriched, WBPaper00061340; WBPaper00061651; WBPaper00066550
- unc-3 (Transcription factor unc-3): WBPaper00059042 | enriched, WBPaper00061340; WBPaper00061651
- unc-62 (Homeobox protein unc-62): WBPaper00060123 | enriched, WBPaper00061340; WBPaper00061651
- unc-8 (Degenerin unc-8): WBPaper00060815 | enriched, WBPaper00061340; WBPaper00066550
- vab-7 (Homeobox protein vab-7): WBPaper00005153; WBPaper00060123 | enriched, WBPaper00061340; WBPaper00061651

Genes expressed here: WBPaper00060123 (15):
ceh-100 ceh-18 ceh-21 ceh-30 ceh-38 ceh-39 ceh-41 ceh-58 ceh-74 ceh-82 ceh-88 ceh-89 nsy-7 vab-3 zfh-2

Genes expressed here: enriched, WBPaper00061340 (348):
abhd-14, abts-3, acr-14, acr-9, add-1, adr-1, anoh-2, apm-3, aqp-8, arl-1, arrd-13, arrd-17, arrd-18, arrd-28, arrd-6, asp-4, asp-9, atat-2, atf-2, attf-4, axl-1, B0198.3, bam-2, bar-1, bkip-1,
blos-8, C01H6.3, C03A3.1, C03H5.6, C05E11.3, C09F5.3, C14A11.6, C16C10.1, C17E4.10, C17H11.5, C17H11.6, C17H12.10, C18D4.6, C24H12.1, C31H5.5, C32B5.18, C38D4.7, C39D10.11, C42D4.18, C44C10.5, C45B2.6, C48B4.3, C49C3.8, C50E3.6, C50F4.6,
C54G4.5, C56E6.2, C56G2.4, C56G2.5, cah-6, calf-1, ccdc-149, cdk-5, ceh-13, cest-19, cla-1, cnnm-3, col-90, cpg-4, cpg-8, cpsf-3, cutl-3, cwn-1, cysl-1, del-1, dgn-1, dma-1, E02A10.3, eak-3, eak-6,
EGAP4.1, egl-1, egl-21, egl-46, elt-1, eyg-1, F01G4.4, F02A9.7, F07A5.4, F07C6.4, F08G12.5, F09G8.5, F10C2.3, F11C1.10, F11C1.7, F11E6.10, F11F1.1, F14F7.5, F15D4.4, F15G9.1, F15G9.5, F15G9.6, F16B3.3, F16B4.7, F18A11.5,
F21A9.2, F22F1.2, F28E10.1, F28F9.2, F29B9.12, F31D4.8, F32D1.3, F32D8.15, F32D8.8, F34D10.3, F38B2.4, F38B6.6, F38G1.3, F39B2.3, F41H10.1, F42A9.9, F46C5.2, F46G11.4, F46H5.3, F47B8.3, F48E3.6, F52B10.3, F53B1.3, F54F12.2, F54F7.8,
F55C10.5, F56F10.2, F59B2.8, F59B2.9, F59F5.5, far-2, fbxa-152, fbxa-167, fbxb-37, fbxb-77, fbxb-78, fbxb-95, fbxc-48, frm-10, frm-3, frpr-16, gbb-1, glb-15, glr-5, gly-2, gpa-7, gpa-8, gpa-9, gpd-4, gtnt-3,
gtnt-48, gtnt-49, hbl-1, hda-11, him-4, hinf-1, hint-3, his-35, his-37, his-41, hlh-13, hlh-14, hlh-2, hot-2, hot-8, hum-5, iglr-1, iglr-3, ilys-4, ipla-7, jac-1, jkk-1, K01A2.4, K03B8.6, K05G3.1,
K08C9.5, K08F11.1, K09F6.13, K10B4.1, K10G4.5, kca-1, kin-1, lbp-1, lbp-3, let-23, lgc-30, lgc-37, lgc-46, lgc-47, lin-1, lin-14, lin-5, lon-2, lron-11, lron-9, M03E7.1, M176.5, M60.7, mab-20, mab-9,
madf-11, magu-3, max-1, mcp-1, mcu-1, mec-7, mec-9, mex-3, mig-13, mnr-1, mps-2, mpz-1, msh-5, ncx-5, ndx-1, nep-21, nhx-5, nlf-1, nlp-57, nmtn-1, npr-2, nssp-57, nssp-84, oig-1, oma-2,
ora-1, oxy-5, pacs-1, pal-1, pct-1, pde-4, pes-7, pgp-10, phac-1, pigx-1, pitr-4, pqn-22, prdx-2, prkl-1, ptp-3, pxn-1, R02D5.1, R02F2.1, R05D3.9, R12B2.8, rab-37, rab-6.1, ric-19, rimb-1, rpm-1,
rpy-1, sad-1, sago-1, sbt-1, sdn-1, seb-3, smp-1, spe-47, sqt-2, srab-13, srw-73, srxa-1, stg-2, sto-2, sulp-8, syd-1, syd-9, T04F8.9, T05B11.7, T05F1.11, T07D10.1, T08D10.5, T10B10.4, T14G11.1, T25B9.3,
T25D10.4, T25F10.3, T27E4.1, tag-68, tbc-7, tent-5, tig-2, tmem-132, tppp-1, ttbk-3, ttr-6, ttyh-1, twk-13, twk-17, twk-46, uev-1, ugt-50, unc-10, unc-130, unc-14, unc-24, unc-25, unc-26, unc-38, unc-4,
unc-40, unc-46, unc-5, unc-58, unc-6, unc-71, unc-75, unc-79, vab-2, vti-1, W01C8.5, W08A12.3, W09G12.9, Y105C5A.1268, Y106G6G.2, Y106G6G.4, Y116F11A.6, Y17D7C.1, Y17D7C.6, Y25C1A.2, Y34D9A.8, Y39B6A.7, Y41C4A.12, Y45F3A.1, Y47A7.2,
Y47G6A.31, Y47H10A.4, Y49E10.16, Y51H4A.1, Y54E10BL.3, Y54G2A.11, Y54G2A.26, Y57G11C.22, Y64G10A.7, Y66C5A.1, Y67A10A.3, Y67H2A.10, Y72A10A.1, Y73B6BL.27, Y73F8A.5, ZC21.10, ZC449.4, ZC581.10, ZK673.11, ZK721.3, ZK813.4, ZK938.1, zmp-5

Genes expressed here: enriched, WBPaper00061340; WBPaper00061651 (90):
acc-4, acr-12, agr-1, arrd-26, C08G9.1, C24A3.2, C29H12.6, cdka-1, cle-1, clip-1, cls-3, cpx-1, cutl-15, F08G5.3, F11C1.4, F32B4.5, F32B5.7, F54E4.4, F57B7.2, flp-11, flp-18, frm-1, frm-8, frpr-13, gab-1,
gcy-28, goa-1, gopc-1, gpc-2, gpr-158, H14E04.2, hecw-1, hlh-17, hlh-32, hmg-11, jip-1, K01A11.1, K07C11.7, K09F6.10, K09F6.9, lec-3, lfi-1, lgc-31, lgc-33, lim-9, mihp-1, nssp-12, nssp-20, nssp-60, nssp-78,
oig-5, pfk-1.1, rab-3, rhgf-1, ric-4, sax-7, snn-1, sod-4, sphr-1, T01C1.4, T10B5.4, T28D9.1, tba-1, tpan-1, tsp-7, twk-29, twk-48, twk-49, twk-7, unc-1, unc-104, unc-115, unc-13, unc-18, unc-69,
unc-76, unc-77, unc-80, unc-9, W05H12.1, Y119C1B.3, Y53F4B.12, Y53F4B.51, Y54E2A.10, Y55B1BR.6, zag-1, ZC155.2, ZK1067.4, ZK757.2, ZK792.7

Genes expressed here: enriched, WBPaper00061340; WBPaper00066550 (42):
ccb-2 ida-1 C44H4.6 H43I07.4 calm-1 tlp-1 B0563.18 cest-26 twk-39 sng-1 vab-23 cha-1 kpc-1 F36H9.7 C11H1.7 Y97E10C.1 hot-1 glb-22 T23F2.3 unc-2 aex-3 pghm-1 AH9.6 ncs-3 pgal-1
F26F12.3 snt-4 nssp-70 rbm-25 gar-3 cutl-19 feh-1 dmsr-4 T14B4.8 nrsn-1 H35B03.1 tol-1 far-1 nlp-15 cdh-1 C26D10.6 dmsr-5

Genes expressed here: enriched, WBPaper00061340; WBPaper00061651; WBPaper00066550 (33):
- ben-1 (Tubulin beta chain)
- C06E7.2 (uncharacterized protein)
- C13A2.12 (Trichohyalin)
- F02A9.1 (uncharacterized protein)
- F08D12.12 (RING-type domain-containing protein)
- F08F3.1 (uncharacterized protein)
- F43C9.2 (Calmodulin;EF-hand domain-containing protein)
- F45E1.1 (KfrA_N domain-containing protein)
- F47D12.3 (BTB/POZ domain-containing protein)
- gbb-2 (Gamma-aminobutyric acid type B receptor subunit 2)
- jnk-1 (Stress-activated protein kinase jnk-1)
- K09E4.4 (Alpha-N-acetylglucosaminidase)
- lron-14 (eLRR (extracellular Leucine-Rich Repeat) ONly)
- madd-4 (Protein madd-4)
- mfsd-6 (Major facilitator superfamily associated domain-containing protein)
- mig-1 (Frizzled-4)
- msa-1 (uncharacterized protein)
- nanp-1 (Phosphoglycolate phosphatase)
- nlp-21 (Neuropeptide-Like Protein)
- nlp-9 (Neuropeptide-Like Protein)
- nrx-1 (Neurexin-3-beta)
- snt-1 (C2 domain-containing protein;Synaptotagmin-1)
- sto-6 (Band 7 domain-containing protein)
- T19C4.5 (GLOBIN domain-containing protein)
- tag-180 (VWFA domain-containing protein)
- ttbk-7 (Protein kinase domain-containing protein)
- twk-30 (Fibronectin type-III domain-containing protein)
- twk-43 (Potassium channel domain-containing protein)
- unc-41 (Putative stoned B-like protein)
- W02C12.2 (CX3C2 protein;Proteolipid protein 2)
- ZC581.3 (CPG4 domain-containing protein)
- ztf-26 (C2H2-type domain-containing protein)
- zyx-1 (Zyxin)

Genes expressed here: enriched, WBPaper00061651 (117):
- lin-42 (PAS domain-containing protein;Period protein homolog lin-42)
- mtq-2 (Methyltransferase HEMK2)
- H11E01.3 (Serine-rich adhesin for platelets;Serine/arginine repetitive matrix protein 2)
- ncs-2 (Neuronal calcium sensor 2)
- tbb-2 (Tubulin beta-2 chain)
- par-1 (Serine/threonine-protein kinase par-1)
- odr-2 (Homolog of Odr-2 (Two);Protein quiver;Protein sleepless)
- ssu-2 (Suppressor of Stomatin mutant Uncoordination)
- ldh-1 (L-lactate dehydrogenase)
- R05C11.4 (Ovule protein;Protein shisa-9)
- blos-2 (Biogenesis of lysosome-related organelles complex 1 subunit 2)
- C53C7.5 (pseudo)
- ftt-2 (14-3-3 domain-containing protein;14-3-3-like protein 2)
- txt-13 (transcellular chaperone signaling (x)cross tissue)
- din-1 (Daf-12-interacting protein 1)
- F07H5.5 (pseudo)
- gdi-1 (Rab GDP dissociation inhibitor)
- unc-44 (AO66 ankyrin;Ankyrin-2;Trans-sialidase;UNC-44;ZU5 domain-containing protein)
- drap-1 (Transcription factor CBF/NF-Y/archaeal histone domain-containing protein)
- vab-8 (Kinesin-like protein vab-8)
- cah-3 (Putative carbonic anhydrase 3)
- pcca-1 (Propionyl-CoA carboxylase alpha chain, mitochondrial)
- enol-1 (Enolase)
- rilp-1 (RILP-like protein 1)
- soap-1 (HEAT repeat-containing protein 5B)
- R107.5 (uncharacterized protein)
- arrd-22 (Arrestin C-terminal-like domain-containing protein)
- rho-1 (Ras-like GTP-binding protein rhoA)
- cap-2 (F-actin-capping protein subunit beta)
- K09F6.15 (uncharacterized protein)
- cal-2 (EF-hand domain-containing protein)
- dmsr-7 (G-protein coupled receptors family 1 profile domain-containing protein)
- mdh-1 (Malate dehydrogenase, cytoplasmic)
- marc-5 (RING-CH-type domain-containing protein)
- cpd-2 (Peptidase M14 domain-containing protein)
- unc-82 (Protein kinase domain-containing protein)
- spk-1 (Serine/threonine-protein kinase spk-1)
- rig-3 (Neuronal immunoglobulin domain-containing protein rig-3)
- zig-8 (Zwei Ig domain protein zig-8)
- acly-1 (putative ATP-citrate synthase)
- aqp-7 (Aquaporin-9)
- hex-1 (Beta-hexosaminidase A)
- mec-12 (Detyrosinated tubulin alpha-3 chain)
- Y39E4B.6 (IK cytokine;Smad nuclear-interacting protein 1)
- hmg-1.1 (HMG box domain-containing protein)
- soem-1 (Protein soem-1)
- unc-64 (Syntaxin-1A homolog)
- kin-2 (cAMP-dependent protein kinase regulatory subunit)
- C45G9.8 (uncharacterized protein)
- ppk-2 (1-phosphatidylinositol-5-phosphate 4-kinase)
- twk-35 (Potassium channel domain-containing protein)
- myrf-1 (Myelin regulatory factor homolog 1, N-terminal)
- clp-1 (Calpain clp-1)
- rplp-0 (Large ribosomal subunit protein uL10)
- linc-7 (ncRNA)
- zip-2 (Transcription factor zip-2)
- hil-3 (Histone H1.3)
- mvk-1 (GHMP kinase C-terminal domain-containing protein)
- dhs-17 (Retinol dehydrogenase 14)
- Y43F8B.2 (GSKIP domain-containing protein)
- rpl-37.2 (Large ribosomal subunit protein eL37)
- cmd-1 (Calmodulin;EF-hand domain-containing protein)
- F38B6.2 (uncharacterized protein)
- his-71 (Histone H3.3 type 1)
- pgk-1 (putative phosphoglycerate kinase)
- W05B5.1 (uncharacterized protein)
- anc-1 (Calponin-homology (CH) domain-containing protein;KASH domain-containing protein;Nuclear anchorage protein 1)
- hil-2 (Histone H1.2)
- flp-9 (KPSFVRF-amide 2)
- H06I04.6 (CX domain-containing protein)
- mtch-1 (Mitochondrial carrier)
- F54G2.1 (BAI1-associated protein 3)
- tag-89 (G-protein coupled receptors family 1 profile domain-containing protein)
- MTCE.7
- gpd-2 (Glyceraldehyde-3-phosphate dehydrogenase 2)
- oaz-1 (Ornithine decarboxylase antizyme)
- lin-15A (Protein lin-15A)
- mdt-26 (TFIIS N-terminal domain-containing protein)
- T24F1.4 (EGF-like domain-containing protein)
- pccb-1 (Propionyl-CoA carboxylase beta chain, mitochondrial)
- cnb-1 (EF-hand domain-containing protein;Protein phosphatase 2B regulatory subunit cnb-1)
- vdac-1 (putative voltage-dependent anion-selective channel)
- lep-5 (ncRNA)
- gsa-1 (Guanine nucleotide-binding protein G(s) subunit alpha)
- tmc-1 (Transmembrane channel-like protein 1)
- lin-15B (Protein lin-15B)
- rig-6 (Contactin rig-6)
- lgc-57 (Glycine receptor subunit beta-type 4)
- nsf-1 (Vesicle-fusing ATPase)
- VM106R.1 (BTB domain-containing protein)
- F19C6.2 (uncharacterized protein)
- fat-1 (Omega-3 fatty acid desaturase fat-1)
- ipgm-1 (2,3-bisphosphoglycerate-independent phosphoglycerate mutase)
- ubh-1 (Ubiquitin carboxyl-terminal hydrolase)
- his-72 (Histone H3.3 type 2)
- tos-1 (Target Of Splicing)
- R01H2.7 (Calsyntenin-1-like)
- tpi-1 (Triosephosphate isomerase)
- pck-1 (Phosphoenolpyruvate carboxykinase)
- ND4 (NADH dehydrogenase subunit 4)
- glb-18 (Globin domain-containing protein)
- T04C9.1 (Rho GTPase-activating protein 26;SH3 domain-containing protein)
- F38B6.17 (ncRNA)
- ND6 (NADH dehydrogenase subunit 6)
- zig-1 (Zwei Ig domain protein zig-1)
- chdp-1 (Calponin homology domain-containing protein)
- his-24 (Histone 24)
- aldo-1 (Fructose-bisphosphate aldolase 1)
- C30E1.9 (ncRNA)
- F55C12.4 (uncharacterized protein)
- rgef-1 (Ras guanyl-releasing protein 3)
- F40A3.4 (Envelope glycoprotein N)
- spc-1 (Spectrin alpha chain)
- twf-2 (Twinfilin)
- unc-70 (Spectrin beta chain)
- npr-37 (G_PROTEIN_RECEP_F1_2 domain-containing protein)
- lntl-1 (LIN-24 (Twenty-four) Like)

Genes expressed here: enriched, WBPaper00061651; WBPaper00066550 (22):
eat-6, DH11.5, snb-1, F52A8.3, T28D6.5, mca-3, gpb-1, tba-2, M03F8.6, C02B10.3, hot-6, sup-1, lron-3, F35A5.8, unc-54, gar-2, Y46H3C.7, nlp-71, ZK622.5, hsp-70, dmsr-2, syg-2

Genes expressed here: enriched, WBPaper00066550 (99):
aakg-2, acr-17, aqp-2, B0361.4, bug-1, C01G5.25, C09G1.4, C09G5.13, C14A11.5, C15H9.9, C18A11.1, C35B1.2, C47E8.3, cal-5, cal-8, ccep-135, clec-184, clh-2, dop-3, dpy-22, drn-1, E01G4.3, egl-10, egl-3, ercc-1,
F08G5.19, F11D5.1, F13E9.11, F14B6.2, F32B5.2, F32B5.6, F35H12.1, F36G3.2, F43G6.4, F49E2.5, F58E6.11, F58H1.5, fbxc-41, frpr-19, gcy-12, gem-4, glb-7, gnrr-4, hmg-1.2, hsp-25, hsp-90, istr-1, K02A2.5, K09F5.6, kcc-2,
kvs-1, kvs-2, lec-2, lelo-2, let-756, lgc-49, lin-2, linc-76, mec-1, nca-2, ncam-1, ndnf-1, pak-1, peli-1, pha-1, pll-1, poml-2, pqn-52, prk-1, pugs-6, R04E5.8, R07G3.8, rfc-1, rfip-1, slo-2,
somi-1, sym-3, T03G6.3, T05H10.8, T13H5.1, T20B3.14, T23G4.2, trhr-1, tsp-9, twk-18, twk-40, ubc-1, unc-68, vab-9, W02B8.1, wnk-1, Y46D2A.1, Y53F4B.45, zig-10, ZK1320.13, ZK381.44, ZK622.4, zmp-4, ztf-14

Structure: DB7
Ventral cord motor neurons, innervate dorsal muscles
Identifier: WBbt:0004840
Parent terms: is a DB neuron; is a ventral cord neuron
